mmu-miR-1933-3p
Mus musculus, Enrichr library miRTarBase 2017

Set type: experimentally supported targets of a microRNA
Resource: http://mirtarbase.mbc.nctu.edu.tw/

Genes (38):
Acmsd, Apold1, Arhgap19, C3ar1, Cep170b, Cnr2, Cxcr2, Dcaf10, Ddx27, Dync2i2, Ednra, Foxr1, Gdpgp1, Gpr157, Hes2, Klhl21, Magt1, Mfsd2b, Mmp25, Moap1, Mrpl51, Mtfmt, Myo1c, Nr5a2, Pafah1b2,
Pcdhb4, Pdxk, Prc1, Mbp, Scml4, Sfxn3, Slc22a15, Stxbp2, Stxbp5l, Syt15, Trappc13, Unc5d, Zc3h12a
